Organism: Homo sapiens
Source: miEAA, miRTarBase mature

microRNAs (6):
hsa-miR-1-3p hsa-miR-3065-5p hsa-miR-335-5p hsa-miR-3529-3p hsa-miR-3662 hsa-miR-6715a-3p

microRNA set: LZTFL1
